Disease: Glycogen Storage Disease Type IV
Species: Homo sapiens
Database: DisGeNET, all sources
UMLS: C0017923
Class: Disease or Syndrome

Score 0.3 or more (1):
- GBE1 (1,4-alpha-glucan branching enzyme 1)

Score 0.1 to 0.3 (1):
RBCK1

Score below 0.1, mostly text-mined (8):
COL1A2, G6PC1, GAA, KCNJ3, KCNJ6, KCNJ12, RNF31, SEMA6A
